Organism: Homo sapiens
Source: DisGeNET, curated associations
Class: Disease or Syndrome

Associated genes (9):
- EPOR (erythropoietin receptor): score 0.80; CTD, GENOMICS_ENGLAND, UNIPROT; 3 papers
- JAK2 (Janus kinase 2): score 0.46; CTD; 0 papers
- EPO (erythropoietin): score 0.40; GENOMICS_ENGLAND; 1 papers
- SH2B3 (SH2B adaptor protein 3): score 0.40; CTD; 0 papers
- HBB (hemoglobin subunit beta): score 0.32; GENOMICS_ENGLAND; 1 papers
- HIF1A (hypoxia inducible factor 1 subunit alpha): score 0.31; GENOMICS_ENGLAND; 1 papers
- HBA1 (hemoglobin subunit alpha 1): score 0.30; GENOMICS_ENGLAND; 1 papers
- PKLR (pyruvate kinase L/R): score 0.30; GENOMICS_ENGLAND; 1 papers
- EGLN2 (egl-9 family hypoxia inducible factor 2): score 0.30; GENOMICS_ENGLAND; 1 papers

Disease: Erythrocytosis familial, 1
UMLS: C4551637
